Disease: combined oxidative phosphorylation deficiency 31
Species: Mus musculus
Database: Alliance of Genome Resources disease annotations
Description: A combined oxidative phosphorylation deficiency characterized by global developmental delay, severe hypotonia, and left ventricular non-compaction that has material basis in homozygous or compound heterozygous mutation in the MIPEP gene on chromosome 13q12.12.
Identifier: DOID:0111488
Synonyms: COXPD31; lethal left ventricular non-compaction-seizures-hypotonia-cataract-developmental delay syndrome; MIPEP-related condition
Parent terms: is a autosomal recessive disease; is a combined oxidative phosphorylation deficiency
Evidence codes: IEA electronic annotation

Associated genes (1):
- Mipep (mitochondrial intermediate peptidase): implicated via orthology, IEA based on MIPEP (Hsa)
